Organism: Homo sapiens
Source: CellMarker 2.0
Tissue: Nasal mucosa
Condition: normal

Marker genes (1):
- CD5 (CD5 molecule): experiment (PMID 31361601)

Cell type: Innate B cell, Nasal mucosa
Papers: Innate and adaptive nasal mucosal immune responses following experimental human pneumococcal colonization. The Journal of clinical investigation 2019 (PMID 31361601)
